GO term: interleukin-23 receptor binding
Species: Bos taurus
Database: Gene Ontology annotations
Description: Binding to an interleukin-23 receptor.
Identifier: GO:0045519
Parent terms: is a cytokine receptor binding
Aspect: molecular function
Evidence codes: IEA electronic annotation

Genes annotated directly (2):
- IL12B (interleukin 12B): contributes to, IEA
- IL23A (interleukin 23 subunit alpha): contributes to, IEA
